Golgi to plasma membrane protein transport
Candida dubliniensis CD36, Gene Ontology annotations

The directed movement of proteins from the Golgi to the plasma membrane in transport vesicles that move from the trans-Golgi network to the plasma membrane. Golgi to plasma membrane transport precedes exocytosis.

Identifier: GO:0043001
Parent terms: is a Golgi to plasma membrane transport; is a protein transport; is a establishment of protein localization to plasma membrane; is a protein localization to plasma membrane
Aspect: biological process
Evidence codes: IEA electronic annotation

Genes annotated directly: acts upstream of or within, IEA (4):
- APM1 (Apm1p)
- BUD7 (exomer complex subunit)
- GEA2 (Arf family guanine nucleotide exchange factor)
- RGD1 (Rgd1p)
